PD042549
Homo sapiens, Probes & Drugs

Targets (10):
- F10 (coagulation factor X): biochemical pActivity 5.57
- F2 (coagulation factor II, thrombin): inhibitor; biochemical pActivity 4.89
- HPN (hepsin): biochemical pActivity 4.41
- PLAT (plasminogen activator, tissue type): inhibitor; biochemical pActivity 5.03
- PLAU (plasminogen activator, urokinase): inhibitor; biochemical pActivity 5.62
- PLG (plasminogen): inhibitor; biochemical pActivity 4.92
- PRSS1 (serine protease 1): inhibitor; biochemical pActivity 5.1
- PRSS2 (serine protease 2): biochemical pActivity 5.1
- PRSS3 (serine protease 3): biochemical pActivity 5.1
- ST14 (ST14 transmembrane serine protease matriptase): biochemical pActivity 4.22
